regulation of cell adhesion
Bos taurus, Gene Ontology annotations

Any process that modulates the frequency, rate or extent of attachment of a cell to another cell or to the extracellular matrix.

Identifier: GO:0030155
Parent terms: is a regulation of cellular process
Regulates: regulates cell adhesion
Child terms with annotated genes: negative regulation of cell adhesion (144); regulation of cell-substrate adhesion (98); regulation of cell-cell adhesion (256); regulation of cell adhesion mediated by integrin (22); positive regulation of cell adhesion (221); regulation of cell adhesion involved in heart morphogenesis (2)
Aspect: biological process
Further genes annotated only to more specific terms: 360
Evidence codes: IBA biological aspect of ancestor; IDA direct assay; IEA electronic annotation; ISS sequence or structural similarity; TAS traceable author statement

Genes annotated directly (9):
- CHGA (chromogranin A): involved in, TAS PMID:10753865
- CXCL8 (C-X-C motif chemokine ligand 8): involved in, ISS; IEA
- GPR4 (G protein-coupled receptor 4): involved in, ISS; IEA
- PPP1CB (protein phosphatase 1 catalytic subunit beta): involved in, ISS
- PTK2B (protein tyrosine kinase 2 beta): involved in, IBA; IEA
- STAT5A (signal transducer and activator of transcription 5A): involved in, ISS
- STAT5B (signal transducer and activator of transcription 5B): involved in, ISS
- TNC (tenascin C): involved in, IBA
- YTHDF2 (YTH N6-methyladenosine RNA binding protein F2): involved in, ISS; IEA

Genes annotated directly: involved in, IEA (22):
- AGER (advanced glycosylation end-product specific receptor)
- ABL2 (ABL proto-oncogene 2, non-receptor tyrosine kinase)
- LAMA4 (laminin subunit alpha 4)
- CXCR4 (C-X-C motif chemokine receptor 4)
- LAMA5 (laminin subunit alpha 5)
- TNR (tenascin R)
- PML (PML nuclear body scaffold)
- CRKL (CRK like proto-oncogene, adaptor protein)
- LAMA3 (laminin subunit alpha 3)
- PLAU (plasminogen activator, urokinase)
- PTPRJ (protein tyrosine phosphatase receptor type J)
- LAMA2 (laminin subunit alpha 2)
- EPHA8 (EPH receptor A8)
- EMCN (endomucin)
- PPP1R12A (protein phosphatase 1 regulatory subunit 12A)
- DLL1 (delta like canonical Notch ligand 1)
- TNN (tenascin N)
- LMO7 (LIM domain 7)
- CXCR3 (C-X-C motif chemokine receptor 3)
- NUAK1 (NUAK family kinase 1)
- LAMA1 (laminin subunit alpha 1)
- PLAUR (plasminogen activator, urokinase receptor)

Complexes and other annotated entities (1):
- Tenascin-X complex: involved in, IDA PMID:10469149
